CORUM
Organism: Homo sapiens
Source: Enrichr
Each entry lists subunits of a protein complex or assembly.

Rb-HDAC1 complex (human): RB1, HDAC1
Rb-tal-1-E2A-Lmo2-Ldb1 complex (human): LMO2, RB1, LDB1, TAL1, TCF3
Remodeling and spacing factor (RSF) complex (human): RSF1, SMARCA5
Replication-coupled CAF-1-MBD1-ETDB1 complex (human): CHAF1A, MBD1, SETDB1
Respiratory chain complex I (early intermediate NDUFAF1 assembly), mitochondrial (human): NDUFA9, NDUFA6, NDUFB6, NDUFS7, NDUFS3, NDUFAF1, MT-ND1
Respiratory chain complex I (incomplete NDUFAF1 assembly), mitochondrial (human): NDUFAF1, MT-ND1
Respiratory chain complex I (incomplete intermediate ND1, ND2, ND3, CIA30 assembly), mitochondrial (human): MT-ND2, NDUFAF1, MT-ND1, MT-ND3
Retromer complex (SNX1, SNX2, VPS35, VPS29, VPS26A) (human): SNX2, SNX1, LOC100133770, VPS26A, VPS29
Retromer complex (SNX1, SNX2, VPS35, VPS29, VPS26B) (human): SNX2, SNX1, LOC100133770, VPS26B, VPS29
Retrotranslocation complex (human): GEMIN4, SYVN1, DERL1
SCAMP1-SCAMP2-SCAMP3 complex (human): SCAMP2, SCAMP1, SCAMP3
SCF subcomplex (WEE1, SKP2, BTRC) (human): WEE1, BTRC, SKP2
SCRIB-APC complex (human): APC, SCRIB
SCRIB-LGL2 complex (human): SCRIB, LLGL2
SCRIB-VANGL2 complex (human): VANGL2, SCRIB
SEMA4A-PlexinD1 complex (human): SEMA4A, PLXND1
SEMA6D-PlexinA1-NRP1 complex (human): NRP1, SEMA6D, PLXNA1
SERPINA1-CTSG complex (human): SERPINA1, CTSG
SERPINA1-ELA2 complex (human): SERPINA1, ELANE
SERPINA3-CTSG complex (human): SERPINA3, CTSG
SETDB1-containing HMTase complex (human): ATF7IP, SETDB1
SF3A1-SF3A2-SF3A3 complex (human): SF3A2, SF3A3, SF3A1
SF3b complex (human): SF3B5, SF3B6, PHF5A, SF3B3, SF3B4, DDX42, SF3B1, SF3B2
SH3KBP1-CBLB-EGFR complex (human): SH3KBP1, CBLB, EGFR
SHARP-CtBP complex (human): SPEN, CTBP2, CTBP1
SHARP-CtBP1-CtIP complex (human): SPEN, CTBP1, RBBP8
SHARP-CtBP1-CtIP-RBP-Jkappa corepressor complex (human): SPEN, CTBP1, RBBP8, RBPJ
SHARP-CtIP-RBP-Jkappa complex (human): SPEN, RBBP8, RBPJ
SHC-GRB2 complex (human): SHC1, GRB2
SHC3-GAB1 complex (human): SHC3, GAB1
SHP-NR5A2 complex (human): NR5A2, NR0B2
SIN3 complex (human): HDAC1, HDAC2, SIN3A, RBBP4, SAP18, RBBP7, SAP30
SIRT1 homotrimer complex (human): SIRT1
SKI complex (human): SKIC3, SKIC8, SKIC2
SKI-NCOR1-SIN3A-HDAC1 complex (human): SKI, NCOR1, HDAC1, SIN3A
SKI-SMAD2-SMAD4  pentameric complex (human): SKI, SMAD2, SMAD4
SKI-SMAD3-SMAD4  pentameric complex (human): SMAD3, SKI, SMAD4
SLP-76-Cbl-Grb2-Shc complex, Fc receptor gamma-R1 stimulated (human): SHC1, LCP2, GRB2, CBL
SLP-76-PLC-gamma-1-ITK complex, alpha-TCR stimulated (human): PLCG1, LCP2, ITK
SLP-76-PLC-gamma-1-VAV complex, alpha-TCR stimulated (human): PLCG1, LCP2, VAV1
